ATP binding
Candida albicans SC5314, Gene Ontology annotations

Binding to ATP, adenosine 5'-triphosphate, a universally important coenzyme and enzyme regulator.

Identifier: GO:0005524
Synonyms: Mg-ATP binding; MgATP binding
Parent terms: is a adenyl ribonucleotide binding; is a purine ribonucleoside triphosphate binding; is a anion binding
Aspect: molecular function
Evidence codes: IBA biological aspect of ancestor; IDA direct assay; IEA electronic annotation; IGI genetic interaction; IMP mutant phenotype; ISS sequence or structural similarity

Genes annotated directly (32):
- CAF16 (putative ATP-binding cassette family ATPase): enables, IEA; ISS PMID:16254441
- CEF3 (translation elongation factor EF-3): enables, IEA; ISS PMID:16254441; IBA
- PXA1 (ATP-binding cassette long-chain fatty acid transporter): enables, IEA; ISS PMID:16254441; IBA
- SEC18 (AAA family ATPase): enables, IEA; ISS PMID:8212895
- CAK1 (cyclin-dependent protein kinase-activating kinase): enables, IDA PMID:12084729; IEA
- MDL2 (Mdl2p): enables, IEA; ISS PMID:16254441
- GCN20 (putative AAA family ATPase): enables, IEA; ISS PMID:16254441; IBA
- CDR4 (Cdr4p): enables, IEA; ISS PMID:16254441
- SNQ2 (ATP-binding cassette transporter): enables, IEA; ISS PMID:16254441
- PXA2 (ATP-binding cassette long-chain fatty acid transporter): enables, IEA; ISS PMID:16254441; IBA
- YCF1 (ATP-binding cassette glutathione S-conjugate transporter): enables, IEA; ISS PMID:16254441
- MLT1 (Mlt1p): enables, IMP PMID:30696744; IEA; ISS PMID:16254441
- ROA1 (Roa1p): enables, IEA; ISS PMID:16254441
- NPR1 (serine/threonine protein kinase): enables, ISS PMID:40603506; IEA
- MDL1 (ATP-binding cassette permease): enables, IEA; ISS PMID:16254441
- YOR1 (ATP-binding cassette transporter): enables, IEA; ISS PMID:16254441
- CDR1 (ATP-binding cassette multidrug transporter): enables, IGI PMID:14665469; IDA PMID:18498759; IDA PMID:16475832; IMP PMID:16475832; 2 more
- KRE30 (ATP-binding cassette family ATPase): enables, IEA; ISS PMID:16254441; IBA
- HST6 (ATP-binding cassette alpha-factor transporter): enables, IEA; ISS PMID:16254441
- MSI3 (adenyl-nucleotide exchange factor): enables, IDA PMID:34403698
- HBR1 (nucleoside-triphosphatase): enables, IDA PMID:21372131; IEA; IBA
- CDR11 (Cdr11p): enables, IEA; ISS PMID:16254441
- MODF (Modfp): enables, ISS PMID:16254441; IEA
- ATM1 (ATP-binding cassette Fe/S cluster precursor transporter): enables, IEA; ISS PMID:16254441
- PGK1 (phosphoglycerate kinase): enables, IBA
- CAALFM_CR08200CA (ATP-binding cassette bilirubin transporter): enables, IEA; ISS PMID:16254441
- ADP1 (putative ATP-dependent permease): enables, IEA; ISS PMID:16254441
- CDR3 (Cdr3p): enables, ISS PMID:16254441
- ELF1 (Elf1p): enables, IEA; ISS PMID:16254441; IBA
- RLI1 (Fe-S cluster-binding ribosome biosynthesis protein): enables, IEA; ISS PMID:16254441; IBA
- CAALFM_C406910WA (uncharacterized protein): enables, IEA; ISS PMID:16254441
- CDR2 (Cdr2p): enables, ISS PMID:16254441; IEA

Genes annotated directly: enables, IEA (356):
CAALFM_C306830CA, CDC60, MPH1, ERG8, KIP3, ALA1, CAALFM_C200410CA, CAALFM_C703400CA, DRS1, YBN5, RFC3, MKK2, ENA2, MSK1, CAALFM_C505130CA, HOG1, PEX1, CAALFM_C111790WA, CEK2, CAALFM_C111080WA, CDC7, POM1, SUV3, MST1, CAALFM_C107340WA,
CCT2, DUN1, FAL1, KAR3, FRS1, DNF2, CAALFM_C204110WA, DHH1, CDC46, CAALFM_C201240CA, CAALFM_C504920CA, RAD16, MDN1, MCM2, KIN2, PBS2, GIN4, HXK2, BMS1, CAALFM_CR08550WA, CAALFM_C302260CA, CAALFM_CR07910CA, CAALFM_C300790WA, IRE1, HSL1,
NAM2, MYO1, CAALFM_C106360WA, CAALFM_C107470CA, CCT8, CAALFM_C102760WA, CAALFM_C601890CA, CAALFM_CR03110WA, DNF1, PMR1, DED1, VPS15, PRP5, HSP78, CHK1, CAALFM_C701280CA, CEK1, CAALFM_CR01630CA, SSQ1, PYC2, CAALFM_C201530CA, CAALFM_C114090WA, HTS1, CAALFM_C702220CA, MET14,
YPK1, CAALFM_C105370CA, CAALFM_C203760CA, THR1, PFK2, CAALFM_C107640CA, HSP60, RFC4, CAALFM_C402770CA, CAALFM_C604450WA, CAALFM_C604510CA, YCK2, CAALFM_C503150WA, CAALFM_C104780CA, CAALFM_CR04230WA, KIP1, CAALFM_CR09740WA, CAALFM_C700060CA, YAK1, GCN2, MSF1, VMA2, CDC15, FRK1, DUR1,2,
RFC2, RPT5, DBP6, RTK1, CGT1, DLH1, PTK2, KIN28, CAALFM_C703660CA, GUS1, URK1, CAALFM_CR04120CA, HMI1, SSK2, GUA1, HRK1, PIM1, CAALFM_C105650WA, AFG3, CAALFM_C602980CA, SPB4, GLK4, SWE1, KNS1, PRO1,
VAS1, CAALFM_C406430CA, PMC1, CAALFM_CR05970CA, THI6, SMC5, CBK1, RPT2, KIN3, CAALFM_CR03640CA, MCM3, DED81, BUB1, CAALFM_C400880WA, BCK1, DBP8, PRP22, FUN31, IPL1, GRS1, CAALFM_C504640CA, KRS1, DAK2, ADK1, STE11,
CAALFM_C102100WA, CCT5, AKL1, SKY1, RVB2, TFP1, RAD3, SNF2, FUN30, DBP3, CAALFM_CR03400WA, SWR1, ISW2, CAALFM_C300030CA, SSC1, RIM11, CAALFM_C602380WA, RVB1, CAALFM_C602160WA, SAM2, NAM7, HXK1, CAALFM_C301790CA, HRR25, DRS2,
INO80, PKH3, MAK5, TPK1, CDC54, CAALFM_C700580CA, GSH2, CKA2, MSS116, CAALFM_C104030WA, CAALFM_C304230WA, MPS1, STH1, CAALFM_C107480CA, KIC1, WRS1, RCK2, DBP2, TOP2, SMC4, RAD51, MCM6, YCK22, CAALFM_C200810CA, DBP7,
CWR1, MIS12, TIF, PFK26, CAALFM_C204500WA, RIO2, PAN3, CAALFM_C305010CA, CAALFM_CR02590CA, MYO5, PRR2, SUB2, CDC48, GLN4, CST20, PKH2, PMA1, ERG12, CAALFM_CR08590WA, CAALFM_C305160CA, CAALFM_CR06040WA, MLH3, CAALFM_C301560WA, CAALFM_C401730CA, CAALFM_CR01790CA,
SPF1, CMK2, CAALFM_C300830CA, RPT1, PHO85, CAALFM_C305360CA, CMK1, SCH9, CAALFM_CR02970CA, GAL1, RAD54, TCP1, ADE2, URA2, ILS1, RIX7, YME1, THS1, PFK1, MSH3, CAALFM_C208740WA, RIM15, CAALFM_C209670CA, CAALFM_C102320CA, SSB1,
ARG1, IME2, CSK1, CAALFM_C111300CA, SNF1, SKY2, CAALFM_C110950CA, CDC28, SGS1, CAALFM_C113030CA, CAALFM_C107050CA, CAALFM_C301310WA, DPS1-1, URA6, HAS1, KSP1, PR26, MES1, CAALFM_C103470CA, CAALFM_C200350WA, SNF4, SPO11, RPT6, CAALFM_C601040CA, PRK1,
LIG1, CCT6, CAALFM_C114050CA, BRR2, CAALFM_C103360WA, MVD, CAALFM_C109390WA, CAALFM_C400460CA, ATG1, CCC2, SMC1, CCT3, RFC1, AFG1, KIP4, PEX6, KAR2, HCA4, CKA1, FRS2, CHR1, CAALFM_C503840WA, MKC1, FAB1, ACC1,
MIS11, CCT7, RDH54, CDC5, CAALFM_C207530CA, CAALFM_C112240CA, DBF2, CAALFM_C202490CA, ADE5,7, SHA3, DBP5, SES1, CLA4, UBA1, SKI2, RPT4, CAALFM_C103260WA, SAK1, RIM111, CAALFM_C600390WA, KIP2, IPK1, SSN3, MSW1, CAALFM_C703640CA,
SMC3, CRK1, CAALFM_C602190CA, CAALFM_C204380CA, PKC1, LSC2, HST7, HSP70, GLK1, CAALFM_C601050WA, MSM1, RAD53, ENV7, CAALFM_C101530CA, ENA21, CPA2, TYS1, CTF18, FPK1, ATP2, CRP1, NEO1, PCK1, SSZ1, BIO4,
MYO2, YTA6, PRS, CAALFM_C402780WA, TPK2, DNF3

Genes annotated directly: enables, IEA; IBA (5):
- ATP1 (F1F0 ATP synthase subunit alpha)
- HSP90 (Hsp90 family chaperone)
- LIG4 (DNA ligase (ATP))
- RNR1 (ribonucleotide-diphosphate reductase subunit)
- RNR3 (Rnr3p)
